# negative regulation of glycolytic process through fructose-6-phosphate

Organism: Macaca mulatta
Source: Gene Ontology annotations
Aspect: biological process
Evidence codes: IEA electronic annotation

Any process that stops, prevents or reduces the frequency, rate or extent of glycolytic process through fructose-6-phosphate.

Genes annotated directly (2):
- PFKFB1 (6-phosphofructo-2-kinase/fructose-2,6-biphosphatase 1): involved in, IEA
- PRKACA (protein kinase cAMP-activated catalytic subunit alpha): involved in, IEA

Identifier: GO:1904539
Synonyms: down regulation of glycolysis through fructose-6-phosphate; down regulation of glycolytic process through fructose-6-phosphate; down-regulation of glycolysis through fructose-6-phosphate; down-regulation of glycolytic process through fructose-6-phosphate; downregulation of glycolysis through fructose-6-phosphate; downregulation of glycolytic process through fructose-6-phosphate
Parent terms: is a negative regulation of glycolytic process
Regulates: negatively regulates glycolytic process through fructose-6-phosphate
